18430245
Gallus gallus, miEAA, miRBase Pubmed precursor

microRNAs (20):
- gga-mir-1458
- gga-mir-1416
- gga-mir-460b
- gga-mir-1460
- gga-mir-1467-1
- gga-mir-1462
- gga-mir-1457
- gga-mir-1465
- gga-mir-1459
- gga-mir-1463
- gga-mir-1329
- gga-mir-1453
- gga-mir-1451
- gga-mir-216c
- gga-mir-1454
- gga-mir-1466
- gga-mir-1452
- gga-mir-1456
- gga-mir-1464
- gga-mir-1467-2
